positive regulation of mRNA splicing, via spliceosome
Canis lupus familiaris, Gene Ontology annotations

Any process that activates or increases the rate or extent of mRNA splicing via a spliceosomal mechanism.

Identifier: GO:0048026
Synonyms: positive regulation of nuclear mRNA splicing, via spliceosome; up regulation of nuclear mRNA splicing, via spliceosome; up-regulation of nuclear mRNA splicing, via spliceosome; upregulation of nuclear mRNA splicing, via spliceosome
Parent terms: is a positive regulation of RNA splicing; is a regulation of mRNA splicing, via spliceosome; is a positive regulation of mRNA processing
Regulates: positively regulates mRNA splicing, via spliceosome
Aspect: biological process
Evidence codes: IBA biological aspect of ancestor; IEA electronic annotation

Genes annotated directly (1):
- DAZAP1 (DAZ associated protein 1): involved in, IBA

Genes annotated directly: involved in, IEA (7):
- THRAP3 (thyroid hormone receptor associated protein 3)
- SF3B4 (splicing factor 3b subunit 4)
- NUP98 (nucleoporin 98 and 96 precursor)
- PRDX6 (peroxiredoxin 6)
- CELF3 (CUGBP Elav-like family member 3)
- NCBP1 (nuclear cap binding protein subunit 1)
- RPS6KB1 (ribosomal protein S6 kinase B1)
